# Costello syndrome

Organism: Homo sapiens
Source: Enrichr library Rare Diseases GeneRIF Gene Lists
Set type: genes associated with a disease
Resource: https://www.ncbi.nlm.nih.gov/gene/about-generif

Genes (33):
- RIT1 (Ras like without CAAX 1)
- RASGRF1 (Ras protein specific guanine nucleotide releasing factor 1)
- SHOC2 (SHOC2 leucine rich repeat scaffold protein)
- MORC3 (MORC family CW-type zinc finger 3)
- ELN (elastin)
- MTOR (mechanistic target of rapamycin kinase)
- MAML2 (mastermind like transcriptional coactivator 2)
- CHST11 (carbohydrate sulfotransferase 11)
- CDA (cytidine deaminase)
- SPRED1 (sprouty related EVH1 domain containing 1)
- PTPN11 (protein tyrosine phosphatase non-receptor type 11)
- SPRED2 (sprouty related EVH1 domain containing 2)
- BRAF (B-Raf proto-oncogene, serine/threonine kinase)
- RAF1 (Raf-1 proto-oncogene, serine/threonine kinase)
- KRAS (KRas proto-oncogene, GTPase)
- NPPC (natriuretic peptide C)
- GLB1 (galactosidase beta 1)
- ACE (angiotensin I converting enzyme)
- HRAS (HRas proto-oncogene, GTPase)
- PDGFB (platelet derived growth factor subunit B)
- MAPK1 (mitogen-activated protein kinase 1)
- PTPN1 (protein tyrosine phosphatase non-receptor type 1)
- RB1 (RB transcriptional corepressor 1)
- SOS1 (SOS Ras/Rac guanine nucleotide exchange factor 1)
- FGFR3 (fibroblast growth factor receptor 3)
- TP53 (tumor protein p53)
- NF1 (neurofibromin 1)
- MAP2K2 (mitogen-activated protein kinase kinase 2)
- KMT2A (lysine methyltransferase 2A)
- POLG (DNA polymerase gamma, catalytic subunit)
- MAP2K1 (mitogen-activated protein kinase kinase 1)
- CBL (Cbl proto-oncogene)
- NRAS (NRAS proto-oncogene, GTPase)
